# ganglioside binding

Organism: Rattus norvegicus
Source: Gene Ontology annotations
Aspect: molecular function
Evidence codes: IEA electronic annotation; ISO sequence orthology

Binding to a ganglioside, a ceramide oligosaccharide carrying in addition to other sugar residues, one or more sialic acid residues.

Genes annotated directly (1):
- Clip3 (CAP-GLY domain containing linker protein 3): enables, IEA; ISO

Further genes annotated to more specific terms (4):
Rtn4r, Epdr1, Mag, Psap

Identifier: GO:0035594
Parent terms: is a glycosphingolipid binding; is a ceramide binding
Child terms with annotated genes: ganglioside GM1 binding (3); ganglioside GM2 binding (1); ganglioside GM3 binding (1); ganglioside GT1b binding (3); ganglioside GP1c binding (1)
